Anotia
Homo sapiens, Human Phenotype Ontology gene annotations

Complete absence of any auricular structures.

Identifier: HP:0009892
Parent terms: is a Aplasia/Hypoplasia of the external ear

Genes with this phenotype in their diseases (14):
- SF3B2 (splicing factor 3b subunit 2): craniofacial microsomia 1 (OMIM:164210)
- CDC6 (cell division cycle 6): Ear-patella-short stature syndrome (ORPHA:2554, very frequent)
- POLR1D (RNA polymerase I and III subunit D): Treacher Collins syndrome 2 (OMIM:613717, 1/4)
- CDT1 (chromatin licensing and DNA replication factor 1): Ear-patella-short stature syndrome (ORPHA:2554, very frequent)
- ORC1 (origin recognition complex subunit 1): Ear-patella-short stature syndrome (ORPHA:2554, very frequent)
- CDC45 (cell division cycle 45): Ear-patella-short stature syndrome (ORPHA:2554, very frequent)
- DDX3X (DEAD-box helicase 3 X-linked): Toriello-Carey syndrome (ORPHA:3338, very rare)
- FANCL (FA complementation group L): Fanconi anemia complementation group L (OMIM:614083, 1/3)
- HOXA2 (homeobox A2): Microtia (ORPHA:83463, frequent)
- FANCB (FA complementation group B): VACTERL with hydrocephalus (ORPHA:3412, occasional)
- GMNN (geminin DNA replication inhibitor): Ear-patella-short stature syndrome (ORPHA:2554, very frequent)
- ORC6 (origin recognition complex subunit 6): Ear-patella-short stature syndrome (ORPHA:2554, very frequent)
- ORC4 (origin recognition complex subunit 4): Ear-patella-short stature syndrome (ORPHA:2554, very frequent)
- POLR1A (RNA polymerase I subunit A): acrofacial dysostosis Cincinnati type (OMIM:616462, 1/3)
